# ISGF3 complex

Organism: Homo sapiens
Source: Gene Ontology annotations
Aspect: cellular component
Evidence codes: IBA biological aspect of ancestor; IPI physical interaction

A transcription factor complex that consists of a Stat1-Stat2 heterodimer and the IRF9 protein.

Genes annotated directly (3):
- IRF9 (interferon regulatory factor 9): part of, IPI PMID:24065129
- STAT1 (signal transducer and activator of transcription 1): part of, IPI PMID:24065129; IBA
- STAT2 (signal transducer and activator of transcription 2): part of, IPI PMID:24065129; IBA

Identifier: GO:0070721
Synonyms: interferon-stimulated gene factor 3 transcription complex
Parent terms: is a RNA polymerase II transcription regulator complex
